microRNA set: SNAI2
Species: Homo sapiens
Database: miEAA, TransmiR Transcription factors precursor

microRNAs (547):
hsa-let-7a-3, hsa-let-7b, hsa-mir-101-1, hsa-mir-101-2, hsa-mir-10392, hsa-mir-10396a, hsa-mir-10397, hsa-mir-10398, hsa-mir-10399, hsa-mir-103a-1, hsa-mir-10400, hsa-mir-10522, hsa-mir-10523, hsa-mir-10525, hsa-mir-106b, hsa-mir-107, hsa-mir-10a, hsa-mir-1180, hsa-mir-1182, hsa-mir-1199, hsa-mir-1203, hsa-mir-12114, hsa-mir-12121, hsa-mir-12127, hsa-mir-12130,
hsa-mir-12132, hsa-mir-1224, hsa-mir-1225, hsa-mir-1226, hsa-mir-1227, hsa-mir-1229, hsa-mir-1234, hsa-mir-1238, hsa-mir-124-3, hsa-mir-1244-1, hsa-mir-1248, hsa-mir-1250, hsa-mir-1255a, hsa-mir-1255b-2, hsa-mir-1260b, hsa-mir-1266, hsa-mir-1276, hsa-mir-1278, hsa-mir-1284, hsa-mir-1288, hsa-mir-1289-1, hsa-mir-1289-2, hsa-mir-1293, hsa-mir-1296, hsa-mir-1301,
hsa-mir-1302-10, hsa-mir-1302-11, hsa-mir-1302-2, hsa-mir-1302-3, hsa-mir-1303, hsa-mir-1304, hsa-mir-1307, hsa-mir-132, hsa-mir-1343, hsa-mir-137, hsa-mir-140, hsa-mir-141, hsa-mir-145, hsa-mir-146b, hsa-mir-1470, hsa-mir-148b, hsa-mir-149, hsa-mir-153-1, hsa-mir-1537, hsa-mir-1539, hsa-mir-15a, hsa-mir-15b, hsa-mir-16-1, hsa-mir-16-2, hsa-mir-181a-2,
hsa-mir-181b-2, hsa-mir-181c, hsa-mir-181d, hsa-mir-1825, hsa-mir-183, hsa-mir-1843, hsa-mir-185, hsa-mir-191, hsa-mir-1910, hsa-mir-1913, hsa-mir-1914, hsa-mir-193b, hsa-mir-196b, hsa-mir-200a, hsa-mir-200b, hsa-mir-200c, hsa-mir-202, hsa-mir-203a, hsa-mir-205, hsa-mir-210, hsa-mir-211, hsa-mir-2110, hsa-mir-212, hsa-mir-218-1, hsa-mir-219a-1,
hsa-mir-22, hsa-mir-221, hsa-mir-222, hsa-mir-224, hsa-mir-2276, hsa-mir-2277, hsa-mir-2278, hsa-mir-23b, hsa-mir-24-1, hsa-mir-2467, hsa-mir-25, hsa-mir-26b, hsa-mir-27b, hsa-mir-2861, hsa-mir-29b-2, hsa-mir-29c, hsa-mir-31, hsa-mir-3116-1, hsa-mir-3121, hsa-mir-3128, hsa-mir-3131, hsa-mir-3134, hsa-mir-3135a, hsa-mir-3137, hsa-mir-3138,
hsa-mir-3139, hsa-mir-3140, hsa-mir-3143, hsa-mir-3146, hsa-mir-3150a, hsa-mir-3150b, hsa-mir-3153, hsa-mir-3158-1, hsa-mir-3159, hsa-mir-3161, hsa-mir-3166, hsa-mir-3170, hsa-mir-3173, hsa-mir-3174, hsa-mir-3178, hsa-mir-3179-1, hsa-mir-3179-4, hsa-mir-3181, hsa-mir-3183, hsa-mir-3187, hsa-mir-3188, hsa-mir-3190, hsa-mir-3191, hsa-mir-3192, hsa-mir-3194,
hsa-mir-3195, hsa-mir-3197, hsa-mir-3198-1, hsa-mir-3198-2, hsa-mir-3199-1, hsa-mir-3199-2, hsa-mir-32, hsa-mir-3200, hsa-mir-320a, hsa-mir-335, hsa-mir-338, hsa-mir-339, hsa-mir-33a, hsa-mir-33b, hsa-mir-345, hsa-mir-34a, hsa-mir-3609, hsa-mir-3611, hsa-mir-3613, hsa-mir-3614, hsa-mir-3615, hsa-mir-3619, hsa-mir-3620, hsa-mir-3646, hsa-mir-3648-2,
hsa-mir-3649, hsa-mir-3651, hsa-mir-3652, hsa-mir-3654, hsa-mir-3657, hsa-mir-365a, hsa-mir-3663, hsa-mir-3665, hsa-mir-3666, hsa-mir-3671, hsa-mir-3678, hsa-mir-3682, hsa-mir-3684, hsa-mir-3691, hsa-mir-3692, hsa-mir-375, hsa-mir-378e, hsa-mir-3909, hsa-mir-3913-1, hsa-mir-3917, hsa-mir-3922, hsa-mir-3925, hsa-mir-3926-1, hsa-mir-3934, hsa-mir-3936,
hsa-mir-3941, hsa-mir-3944, hsa-mir-3960, hsa-mir-425, hsa-mir-4254, hsa-mir-4257, hsa-mir-4260, hsa-mir-4263, hsa-mir-4282, hsa-mir-4285, hsa-mir-429, hsa-mir-4290, hsa-mir-4296, hsa-mir-4306, hsa-mir-4308, hsa-mir-4312, hsa-mir-4314, hsa-mir-4317, hsa-mir-4320, hsa-mir-4326, hsa-mir-4420, hsa-mir-4422, hsa-mir-4434, hsa-mir-4435-1, hsa-mir-4439,
hsa-mir-4440, hsa-mir-4441, hsa-mir-4453, hsa-mir-4470, hsa-mir-4473, hsa-mir-4474, hsa-mir-4477b, hsa-mir-4480, hsa-mir-4482, hsa-mir-4492, hsa-mir-4498, hsa-mir-4499, hsa-mir-4501, hsa-mir-4503, hsa-mir-4504, hsa-mir-4505, hsa-mir-4506, hsa-mir-4511, hsa-mir-4512, hsa-mir-452, hsa-mir-4520-1, hsa-mir-4520-2, hsa-mir-4521, hsa-mir-4531, hsa-mir-4632,
hsa-mir-4633, hsa-mir-4636, hsa-mir-4639, hsa-mir-4640, hsa-mir-4641, hsa-mir-4644, hsa-mir-4646, hsa-mir-4647, hsa-mir-4648, hsa-mir-4653, hsa-mir-4654, hsa-mir-4659a, hsa-mir-4664, hsa-mir-4666a, hsa-mir-4669, hsa-mir-4671, hsa-mir-4674, hsa-mir-4677, hsa-mir-4684, hsa-mir-4688, hsa-mir-4690, hsa-mir-4691, hsa-mir-4701, hsa-mir-4706, hsa-mir-4709,
hsa-mir-4710, hsa-mir-4714, hsa-mir-4721, hsa-mir-4722, hsa-mir-4724, hsa-mir-4726, hsa-mir-4730, hsa-mir-4734, hsa-mir-4741, hsa-mir-4744, hsa-mir-4745, hsa-mir-4751, hsa-mir-4758, hsa-mir-4760, hsa-mir-4761, hsa-mir-4763, hsa-mir-4764, hsa-mir-4765, hsa-mir-4771-2, hsa-mir-4774, hsa-mir-4775, hsa-mir-4784, hsa-mir-4785, hsa-mir-4786, hsa-mir-4787,
hsa-mir-4793, hsa-mir-4794, hsa-mir-4795, hsa-mir-4796, hsa-mir-4797, hsa-mir-4799, hsa-mir-4802, hsa-mir-4803, hsa-mir-483, hsa-mir-486-1, hsa-mir-5004, hsa-mir-5006, hsa-mir-5009, hsa-mir-5010, hsa-mir-5087, hsa-mir-5094, hsa-mir-5188, hsa-mir-544b, hsa-mir-548ac, hsa-mir-548am, hsa-mir-548aq, hsa-mir-548ar, hsa-mir-548at, hsa-mir-548av, hsa-mir-548ax,
hsa-mir-548b, hsa-mir-548c, hsa-mir-548d-1, hsa-mir-548f-1, hsa-mir-548f-3, hsa-mir-548h-3, hsa-mir-548j, hsa-mir-548k, hsa-mir-548l, hsa-mir-548o-2, hsa-mir-548s, hsa-mir-548v, hsa-mir-550a-1, hsa-mir-550a-2, hsa-mir-550a-3, hsa-mir-551a, hsa-mir-551b, hsa-mir-554, hsa-mir-556, hsa-mir-5572, hsa-mir-5582, hsa-mir-5587, hsa-mir-559, hsa-mir-562, hsa-mir-567,
hsa-mir-568, hsa-mir-5680, hsa-mir-5682, hsa-mir-5684, hsa-mir-5688, hsa-mir-5690, hsa-mir-5692b, hsa-mir-5692c-2, hsa-mir-5696, hsa-mir-5697, hsa-mir-570, hsa-mir-5700, hsa-mir-5702, hsa-mir-5706, hsa-mir-571, hsa-mir-575, hsa-mir-576, hsa-mir-578, hsa-mir-5787, hsa-mir-580, hsa-mir-583, hsa-mir-589, hsa-mir-591, hsa-mir-596, hsa-mir-598,
hsa-mir-600, hsa-mir-604, hsa-mir-605, hsa-mir-606, hsa-mir-6070, hsa-mir-6075, hsa-mir-6077, hsa-mir-6079, hsa-mir-6080, hsa-mir-6081, hsa-mir-6124, hsa-mir-6125, hsa-mir-6133, hsa-mir-6165, hsa-mir-623, hsa-mir-626, hsa-mir-628, hsa-mir-637, hsa-mir-639, hsa-mir-641, hsa-mir-647, hsa-mir-648, hsa-mir-6504, hsa-mir-6509, hsa-mir-6510,
hsa-mir-6511a-1, hsa-mir-6511a-2, hsa-mir-6511a-4, hsa-mir-6512, hsa-mir-6515, hsa-mir-6529, hsa-mir-657, hsa-mir-658, hsa-mir-659, hsa-mir-661, hsa-mir-664a, hsa-mir-6717, hsa-mir-6719, hsa-mir-6726, hsa-mir-6727, hsa-mir-6730, hsa-mir-6732, hsa-mir-6734, hsa-mir-6735, hsa-mir-6742, hsa-mir-6746, hsa-mir-675, hsa-mir-6751, hsa-mir-6754, hsa-mir-6756,
hsa-mir-6757, hsa-mir-6759, hsa-mir-676, hsa-mir-6761, hsa-mir-6762, hsa-mir-6763, hsa-mir-6765, hsa-mir-6766, hsa-mir-6769a, hsa-mir-6770-2, hsa-mir-6772, hsa-mir-6773, hsa-mir-6775, hsa-mir-6776, hsa-mir-6777, hsa-mir-6778, hsa-mir-6780a, hsa-mir-6782, hsa-mir-6784, hsa-mir-6787, hsa-mir-6789, hsa-mir-6792, hsa-mir-6794, hsa-mir-6799, hsa-mir-6800,
hsa-mir-6802, hsa-mir-6803, hsa-mir-6804, hsa-mir-6805, hsa-mir-6806, hsa-mir-6808, hsa-mir-6809, hsa-mir-6812, hsa-mir-6814, hsa-mir-6815, hsa-mir-6818, hsa-mir-6821, hsa-mir-6823, hsa-mir-6825, hsa-mir-6827, hsa-mir-6828, hsa-mir-6829, hsa-mir-6835, hsa-mir-6836, hsa-mir-6837, hsa-mir-6838, hsa-mir-6840, hsa-mir-6842, hsa-mir-6843, hsa-mir-6845,
hsa-mir-6848, hsa-mir-6849, hsa-mir-6850, hsa-mir-6854, hsa-mir-6855, hsa-mir-6859-1, hsa-mir-6859-3, hsa-mir-6859-4, hsa-mir-6860, hsa-mir-6861, hsa-mir-6862-1, hsa-mir-6864, hsa-mir-6865, hsa-mir-6866, hsa-mir-6867, hsa-mir-6869, hsa-mir-6871, hsa-mir-6874, hsa-mir-6876, hsa-mir-6879, hsa-mir-6882, hsa-mir-6889, hsa-mir-7109, hsa-mir-7110, hsa-mir-7113,
hsa-mir-7114, hsa-mir-7155, hsa-mir-7161, hsa-mir-718, hsa-mir-744, hsa-mir-760, hsa-mir-766, hsa-mir-769, hsa-mir-7704, hsa-mir-7706, hsa-mir-7843, hsa-mir-7846, hsa-mir-7847, hsa-mir-7854, hsa-mir-7855, hsa-mir-7974, hsa-mir-7976, hsa-mir-7978, hsa-mir-8055, hsa-mir-8063, hsa-mir-8066, hsa-mir-8075, hsa-mir-8077, hsa-mir-8078, hsa-mir-8086,
hsa-mir-873, hsa-mir-876, hsa-mir-9-2, hsa-mir-922, hsa-mir-93, hsa-mir-935, hsa-mir-937, hsa-mir-938, hsa-mir-939, hsa-mir-941-1, hsa-mir-941-2, hsa-mir-941-3, hsa-mir-941-4, hsa-mir-941-5, hsa-mir-942, hsa-mir-943, hsa-mir-95, hsa-mir-96, hsa-mir-9898, hsa-mir-9899, hsa-mir-9902-1, hsa-mir-9986
